autosomal recessive congenital ichthyosis 3
Homo sapiens, Rat Genome Database disease ontology annotations

An autosomal recessive congenital ichthyosis characterized by mild ichthyosis, fine scales on the scalp, face, trunk and limbs, dark brown adherent scales on the neck, elbow and knees, and hypohydrosis that has material basis in homozygous or compound heterozygous mutation in the ALOXE3 gene on chromosome 17p13.

Identifier: DOID:0060711
Synonyms: ALOXE3-RELATED CONDITION; ARCI3; COLLODION BABY, SELF-HEALING; lamellar ichthyosis 5; lamellar ichthyosis type 5; LI5
Parent terms: is a autosomal recessive congenital ichthyosis
Evidence codes: EXP inferred from experiment; IAGP association of genotype and phenotype

Genes annotated directly (1):
- ALOXE3 (arachidonate epidermal lipoxygenase 3): EXP from CTD; IAGP from ClinVar; IAGP from OMIM; 10 more
